Organism: Homo sapiens
Source: Enrichr library Rare Diseases GeneRIF ARCHS4 Predictions
Set type: genes associated with a disease
Resource: https://www.ncbi.nlm.nih.gov/gene/about-generif

Genes (200):
WDR81, NUMA1, TESK1, ABR, USF2, MGAT1, PLEKHM2, APH1A, PICALM, PBX2, WDTC1, ANPEP, IQSEC1, TMEM63B, MYO9B, ELL, IL13RA1, AGPAT3, TGOLN2, TPP1, DENND5A, TECPR2, DVL3, NFKB2, TNFRSF1A,
ANAPC2, TNS1, ESRRA, CHPF2, TFE3, ARHGEF10L, GNB1, ANXA11, TAOK2, PIP5K1C, TOM1L2, MAFG, ZDHHC5, TMEM127, WBP2, PIM3, B4GALT5, RAB5C, KDM6B, NAGLU, PRKCD, RAPGEF1, PPP1R12C, MAPKAPK2, MGAT4B,
ZC3H7B, TPCN1, ZNF865, RNF19B, ADD1, GNS, EHBP1L1, TICAM1, MINK1, ARL8A, IGF2R, ARAP1, TNS3, NDST1, TMEM259, TOLLIP, CLIP2, PACSIN2, KLF13, STK40, BAG6, CIC, SDF4, DNAJB2, EPB41L3,
PPARD, GRINA, RAB5B, VASP, KCNQ1, HELZ2, FURIN, ELF4, FBRS, SRC, ISY1-RAB43, OGDH, ARHGAP31, ZSWIM8, CAMTA2, SKI, DNM2, LRP1, TRIM8, RXRA, CAPNS1, METRNL, SBNO2, FOSL2, FCGRT,
GNAI2, ARHGEF2, NUCB1, CLPTM1, ACADVL, CTDSP2, CALCOCO1, ZNF710, PRKACA, TMBIM1, SYNPO, TBC1D2B, BCL2L2, INF2, AP5B1, PLXNB2, FOXO4, LRP10, KLF9, GRAMD1A, TRIP10, KIF1C, ATRN, PFKFB3, MFN2,
CTIF, OGFR, NFE2L1, INPPL1, GRN, PXDC1, CEBPB, TNFAIP2, MEF2D, H6PD, TOM1, PPP1R9B, ANO6, TBC1D9B, GAA, ARHGEF11, TRIM25, CLCN7, AMPD3, LASP1, EHD1, UPF1, TNIP1, KIF13A, PHF2,
ENG, ERGIC1, NINJ1, GNB2, SLC38A10, SCAF1, PLXND1, DNAJC5, ZNF316, BCL3, RAB35, CDC42BPB, ZBTB47, ATN1, SBF1, MXD4, MAN2B1, ATXN7L3, SPSB1, ACSL1, LAMB2, OGFRL1, CTSZ, KHNYN, ARHGAP35,
DLST, ABCD1, ZER1, NACC2, ZC3H12A, PSAP, LAMP1, SH3BP5L, CD81, ITM2B, SIRPA, EPAS1, LRRC32, TIMP2, ITPK1, TLN1, RALGDS, GAK, CHMP4B, CTDSP1, MOB3C, PNPLA6, NCOR2, SUPT6H, MGRN1

Gene list: Myxoma-spotty pigmentation-endocrine overactivity
